sphingomyelin phosphodiesterase activator activity
Gallus gallus, Gene Ontology annotations

Binds to and increases the activity of the enzyme sphingomyelin phosphodiesterase.

Identifier: GO:0016230
Synonyms: neutral sphingomyelinase activator
Parent terms: is a lipase activator activity
Aspect: molecular function
Evidence codes: IBA biological aspect of ancestor

Genes annotated directly (1):
- NSMAF (neutral sphingomyelinase activation associated factor): enables, IBA
